Organism: Caenorhabditis elegans
Source: WormEnrichr library Coexpression Predicted GO Biological Process 2018
Set type: genes predicted for the term from their co-expression with genes already linked to it

Genes (200):
acl-3, agt-1, arl-5, arx-5, arx-7, asg-1, atp-5, B0336.13, bckd-1A, C01G10.7, C11D2.7, C14B9.10, C32E8.9, C34C12.8, C43E11.9, C47G2.3, ciao-1, clk-1, clpp-1, cni-1, coq-3, coq-5, cox-15, cox-17, cox-6A,
cox-7C, cri-3, csn-5, cuc-1, cup-2, cyn-3, daf-31, daf-41, ddp-1, djr-1.1, dnj-21, dnj-9, dpm-1, eif-3.F, eif-3.K, eif-6, emg-1, F09E5.3, F25G6.8, F29A7.6, F35H10.5, F37F2.2, F40A3.3, F44E2.6, F45G2.8,
F45G2.9, F45H10.2, F49C12.11, F52C12.2, F53A3.7, F53E10.6, F56B3.11, frh-1, gsto-1, gtf-2H4, har-1, his-74, hrg-4, idi-1, ife-1, immp-2, let-754, lin-52, lmtr-2, lpd-8, lsm-4, lsm-5, lsm-6, mai-2, mals-1,
manf-1, mev-1, mppa-1, mrpl-10, mrpl-11, mrpl-13, mrpl-16, mrpl-2, mrpl-20, mrpl-23, mrpl-24, mrpl-39, mrpl-41, mrpl-47, mrpl-51, mrpl-55, mrpl-58, mrps-11, mrps-12, mrps-16, mrps-17, mrps-18A, mrps-18B, mrps-2, mrps-21,
mrps-24, mrps-7, mrps-9, mtss-1, mxl-1, mxl-2, natb-1, ndab-1, ndab-2, ndua-7, ndub-3, nduf-6, nduf-7, ndus-8, nduv-2, ndx-4, nlp-27, nol-16, npp-20, nxt-1, pas-1, pas-2, pas-6, pas-7, pbs-3,
pbs-4, phb-1, phb-2, popl-4, popl-5, prdx-6, psme-3, R12E2.13, rab-6.1, ran-4, rnf-5, romo-1, rpc-11, rpc-25, rpl-22, rpl-26, rpl-29, rpl-31, rpl-34, rpl-35, rpl-36, rpl-38, rplp-1, rps-15, rps-16,
rps-19, rps-23, rps-9, rrp-1, sdhd-1, sec-61.B, set-29, snr-5, snr-6, sod-1, sod-2, spe-17, sucl-2, T02H6.11, T13F2.2, T27E9.2, tac-1, taf-13, timm-17B.1, tin-10, tin-13, tin-44, tin-9.1, tmem-208, tomm-20,
tomm-40, tomm-7, trpp-5, trx-4, tsen-34, tsfm-1, tut-1, ubc-13, ubc-14, ubh-3, ubq-2, vps-2, W04C9.2, wah-1, wdr-12, Y116A8C.30, Y22D7AL.10, Y39B6A.34, Y47D3A.21, Y53F4B.14, Y53G8AR.8, Y57E12AL.6, Y74C10AL.2, ZK512.4, znf-593

Set: protein import into mitochondrial matrix (GO:0030150)
